Organism: Candida dubliniensis CD36
Source: Gene Ontology annotations
Aspect: molecular function
Evidence codes: IEA electronic annotation

Genes annotated directly (4):
- CAP1 (DNA-binding transcription factor): enables, IEA
- SKN7 (kinase-regulated stress-responsive transcription factor): enables, IEA
- SWI4 (SBF complex DNA-binding subunit): contributes to, IEA
- SWI6 (transcriptional regulator): enables, IEA

GO term: RNA polymerase II cis-regulatory region sequence-specific DNA binding
Binding to a specific upstream regulatory DNA sequence (transcription factor recognition sequence or binding site) located in cis relative to the transcription start site (i.e., on the same strand of DNA) of a gene transcribed by RNA polymerase II.
Identifier: GO:0000978
Parent terms: is a RNA polymerase II transcription regulatory region sequence-specific DNA binding; is a cis-regulatory region sequence-specific DNA binding
